# PINK1-AS

Organism: Homo sapiens
Source: Enrichr library lncHUB lncRNA Co-Expression
Set type: genes whose expression correlates most with the named gene across public RNA-seq samples
Resource: https://amp.pharm.mssm.edu/lnchub/

Genes (100):
ABHD14A, ACYP2, AKTIP, AMIGO1, APBB1, ATP6V0E2, B4GAT1, BAD, BBS2, BDH2, BEX3, BEX4, CA11, CAMK1, CAMTA1, CD99L2, CDIP1, CSDC2, CUEDC2, CYB5D2, CYP46A1, CZIB, DEXI, DNAJB2, FAM229B,
FBXO44, FKBP8, GABARAP, GABARAPL2, GATD3, GATD3B, GNPTG, GPR137, HABP4, HSD11B1L, IGIP, IPO13, IQCK, KNDC1, LHPP, LYRM9, MED9, MOCS1, MOCS2, MORN4, MPI, MRFAP1, MTFR1L, NAP1L2, NDRG2,
NDUFAF1, NOVA2, OAZ2, PARK7, PDK2, PEBP1, PINK1, POLR3H, POMT1, POU6F1, PPP1R3F, R3HCC1, RAB41, RILPL1, RNF215, RTL8C, SAMD14, SAT2, SELENOK, SERP2, SH3GL2, SHISA4, SIRT3, SLC45A1, SMPD1,
SNN, SNRNP35, SNRPN, SNTA1, SNURF, SPAG7, SPRYD3, SRRM5, STOML1, THAP3, TMEM222, TMEM240, TMEM242, TSR2, TUBG2, UBXN6, UCK1, UROD, VAMP2, WBP2, WDR13, ZHX3, ZNF428, ZNF821, ZSCAN18
